Transcription factor: ZNF502 (zinc finger protein 502)
Species: Homo sapiens
Database: ChEA3 tissue library, cervix
Content: genes co-expressed with the factor in samples of this tissue

Co-expressed genes (300):
PURG, MAGED4B, MAGED4, LRCH2, STON1, RAB9B, KCND2, HEPH, BRINP1, CTSO, RNF144A, FNDC4, ALDH1A1, CCDC178, NAP1L3, PLPP4, SELENOP, SERP2, OLFML3, NLGN1, LUM, COL14A1, RP11-703I16.3, MMP2, MTCL3,
CDO1, PCDHGB7, PAMR1, DCN, GNG8, PCDHB5, TMEM200A, CTSK, RSPO1, VAT1L, METTL24, PCDHA6, PCDHGA12, PTGDR, HSD17B14, DOK5, TCEAL7, SPHKAP, FAP, MAP1A, GSTA4, PCDHGB4, RP11-798K23.5, TMSB15A, SNAP91,
XG, GNA14, CNRIP1, PCDHGA3, TCEAL2, WNT2, COL24A1, TBC1D3E, HOXD13, TMEM35A, LOC100421166, SGIP1, PCDHB3, EMILIN1, KCNK2, PTN, JAM3, PRRX1, CPXM1, DPP4, C1S, NDN, CLIP3, TMEFF1, TMEM132D,
CTHRC1, SFRP1, HOXD12, TMEM150C, LL0XNC01-240C2.1, PCDHGA11, SPON2, C14orf132, LRFN5, TMEM252, FAM162B, ZNF454, DIXDC1, AKAP19, ABCA6, ANGPTL2, PDZRN3, ACSS3, CNTNAP3P1, COL6A3, EFEMP2, TMOD1, GPNMB, PCDHA3, PKIG,
PCDHGA4, SNX9, HFM1, AMOT, HYDIN2, PROS1, CALD1, MAGEH1, RP13-565O16.2, CYBRD1, STMN2, PTGFR, PCDHA7, RXFP1, FAM131B, MDK, COL1A2, CORO2B, RET, TMEM215, GTF2IP4, RBMXP4, PCDHGB2, TMEM204, SERPINF1,
CCL11, SERPING1, NIPAL2, H2BW2, CEMIP, MIMS2, PCDHA2, LRRC66, ISLR, ADAM33, GPRASP2, WT1, CYS1, EDA2R, RND3, TENM4, MAPK10, THY1, HSPB2-C11orf52, LRRN1, FRZB, GSC, LRRC17, ASTN1, TPST1,
PDGFD, APPL2, NEFM, C1R, DCAF12L2, ST8SIA2, BCL2L10, MFAP4, PCDH18, MGP, RBM24, GJA1, MXRA8, GPC6, PNMA8B, ATP5PBP5, ZNF711, PKD2, THBS2, AEBP1, FMOD, POMC, EPS8, CATSPERT, HPSE2,
USP9YP21, SLC40A1, HSPB6, KRTAP1-5, C1QTNF5, TIMP2, CDH11, PTGES3P1, ALDH1A2, SLC2A10, GRIA3, PDGFRA, MAP6, LRRN4CL, POSTN, MEX3B, KANK2, COL6A2, BNC2, ZNF521, ZEB1, RP11-578F21.10, CDH13, MFGE8, ADGRL4,
TEK, FGF7, ABCA9, NR0B1, FIBIN, MAN1A1, MEGF10, SGCD, IL17RD, ADCY8, CASP12, SULF1, C8orf48, BEX4, DNAI3, ZMAT4, NR2F2, RASL12, PRSS35, PAM, SPATA18, MOXD1, MITF, ADAMTS7, SRPX2,
NPR2, F2R, COL21A1, PRR16, RSPO2, GAS2, MICU3, CLIC4, MFAP5, RHOJ, PLXDC2, IL33, KIDINS220, APBB1, MAGEL2, UBL3, LPAR1, CXCL12, BEND6, PBXIP1, SPOCK1, GREM1, ARHGAP24, COL6A1, KIAA1755,
FAM20A, TRPA1, GTF2A1L, MYZAP, XPNPEP2, PCDHB7, CYP39A1, ZNF853, PCDHGA2, PALLD, RP5-981L23.2, ITM2B, ANK2, SOX4, MAP1B, CLDN11, HSPB2, TSPYL5, TCF4, RAB23, MMP3, PCDHA8, SALL1, CD248, CHRM2,
LAYN, LTBP2, SNCAIP, RP11-974F13.1, GOLGA6L5P, ADAM23, UBE2D3P3, CRYM, RP11-1180F24.1, WBP1L, CLIP2, ETV1, SYT11, FAM114A1, TRIB2, RFX8, GPRASP1, C19orf18, SLC26A10P, KCNT2, SERINC1, RNF11, FAM90A11, PCDHGB3, HOXA13
